Organism: Homo sapiens
Source: ChEA3 tissue library, urinary
Content: genes co-expressed with the factor in samples of this tissue

Co-expressed genes (300):
EFR3B, GPR35, RPS3AP46, RP11-350G24.2, ZNF688, MTHFD2P1, HMGN1P14, PPIE, SLC25A48, RNASEH2B, BCDIN3D, OPRK1, KRTAP5-4, CELF4, PPM1N, SCUBE1, RP11-43P5.1, FAM76A, RPGRIP1, DCUN1D3, SULT1A1, RP11-93O17.2, MYOG, TTC39C, MMACHC,
FGF8, TOX4, GDPGP1, ABC7-42418200C9.1, GPR85, SEC63P2, CELF5, TBR1, CYCSP35, SDC3, ELAVL3, AC004386.4, FABP5P3, LRTM1, UBTFL9, WNT3, BAG4, LRRC37A, RAB12, LMO3, GPATCH2, OR8B5P, PDGFA, FGF18, MINAR2,
SRGAP2B, PCNX2, CFAP157, BROX, NIFKP4, RSRC1, ADRB1, ERCC4, PPIL6, PGBD4, DR1, MON1B, TIAL1, FAM110D, ZNF333, CRB1, AICDA, ZNF652, CPEB1, SEZ6, RP11-321E2.8, SLC22A9, FFAR2, CD47, ZNF66,
CCBE1, RP11-428P16.3, MIR9-1HG, AC008686.1, ZNF578, ADNP, RHD, LILRB1, CDKL1, PSG2, CCNDBP1, SLC30A7, ENOX1, RPS6P21, TTLL5, ALG14, AC091493.1, KXD1, RP11-628J14.1, COA6, ZNF284, RP5-964H19.2, SFI1, CCDC162P, SENP2,
RP11-200A13.1, ZNF462, RAD52, SYT14, EMP2, PCDHB1, ZNF277, RP11-823P9.3, LLNLF-187D8.1, USP31, PAK3, SERAC1, RP11-480O10.2, CNDP1, HAUS5, RP11-354K4.1, ZSWIM1, SPDEF, MIA2, SIX3, XYLT2, IL1RAPL1, SLX4IP, PTGIR, MAPKBP1,
NMD3, GRM3, TIMM50, YRDCP1, MYO3B, SUZ12P1, GPLD1, SCGB2A1, SCGB1D4, LEFTY1, FOXA2, VDAC1P8, DCLRE1C, CD99P1, PCDHGB6, SCGB2A2, CSKMT, RPL7P28, USF1, GSTT4, RREB1, PTCH2, RP11-494M8.1, TRIM38, RP5-928E24.4,
ZNF638, NUTM2B, ZNF773, RP3-461F17.2, TRIM56, LPA, MROH2A, FAM181A, BEX5, ELAPOR1, ZNF286B, GUSBP1, GABBR2, KLLN, PEAK3, RP11-123C21.2, FDPSP7, CPLX2, CCR4, RP11-790I12.6, LIMD1, RP11-473P24.2, FAM234B, ZNF285, ACBD6,
SPDYE5, CD3G, PPIAL4G, PCSK6, RP11-321E2.9, FAM110B, RP11-380I10.3, POLR2J2, ERVK3-1, RP11-23J18.1, RP11-467P22.5, HOXA1, INTS6, AC004866.3, AC002429.5, ITGB3BP, SPDYE15, CYP4F12, ZNF778, HLA-DQA1, OR5E1P, ARHGAP44, HHATL, CYP19A1, IQANK1,
OR7E55P, PGR, RP11-252A24.2, TTC6, RP11-1023L17.1, SPDYE3, ACOXL, CTC-479C5.12, AC136896.2, CPLX3, SLC7A4, RRN3P3, CDH4, FBXL2, TMEM107, CRTAC1, NUTM2D, EEF1A1P31, CNR2, RP11-507K12.1, AC012501.3, ACVR2A, CHST5, SPDYE1, AC092421.1,
RP11-1023L17.2, TATDN2P2, CNKSR2, KIF3B, RP11-43F13.1, SLC26A5, KRTAP5-10, MOGAT2, RP11-1267H10.4, SYCP3, DTNA, KRTAP5-7, SPDYE6, RNF150, ARIH1, ZFP41, SRCIN1, DMBT1, JRK, DUX4L50, DIP2C-AS1, RPL35AP22, PLCH2, NUTM2A, SIAE,
RPS2P45, CACNB2, PLB1, YPEL5P1, AQP5, GANC, GTF2IP20, FBXL13, SMAD6, GUSBP4, RAD51C, MRGPRX2, LMAN1L, AC004980.7, AC073135.4, EOLA2, RNASEH1, SPATA4, RP11-793H4.1, NFATC3, TRIM17, WIF1, RP11-546B8.1, DTX2P1, STK31,
RP11-384K6.6, CTD-2613O8.1, CICP14, DPP6, LILRA5, RP11-184J23.2, TBC1D2B, POM121L9P, DCP1A, OR9K1P, JMJD7-PLA2G4B, MYCL, MIPEPP1, TULP4, FOXD3, TRMT44, KARS1P1, FSTL4, RPL13AP7, ZNF586, GHRL, MIR1915HG, ZNF354B, PIGX, WDR77

Transcription factor: MSX1 (msh homeobox 1)
